Gene list: HIST1H1C
Species: Homo sapiens
Database: Enrichr library huMAP
Set type: proteins that physically interact with the named protein or belong to its complex
Resource: http://proteincomplexes.org/

Genes (9):
- NPM1 (nucleophosmin 1)
- RPL22L1 (ribosomal protein L22 like 1)
- RPL30 (ribosomal protein L30)
- RPL6 (ribosomal protein L6)
- RPLP0 (ribosomal protein lateral stalk subunit P0)
- RPS15A (ribosomal protein S15a)
- RPS25 (ribosomal protein S25)
- RPS4X (ribosomal protein S4 X-linked)
- SLC25A6 (solute carrier family 25 member 6)
